# Astrocyte, Spinal cord

Organism: Mus musculus
Source: CellMarker 2.0
Tissue: Spinal cord
Condition: normal

Marker genes (8):
- Aqp4 (aquaporin 4): experiment (PMID 32690972, 34588430); review (PMID 34132743)
- Atp1a2 (ATPase, Na+/K+ transporting, alpha 2 polypeptide): experiment (PMID 32690972)
- Atp1b2 (ATPase, Na+/K+ transporting, beta 2 polypeptide): experiment (PMID 32690972)
- Cst3 (cystatin C): experiment (PMID 32690972)
- Gfap (glial fibrillary acidic protein): experiment (PMID 33607232); review (PMID 35315772)
- GFAP-AF647: experiment (PMID 33607232)
- Gpc5 (glypican 5): experiment (PMID 32690972)
- Trpm3 (transient receptor potential cation channel, subfamily M, member 3): experiment (PMID 32690972)

Cell Ontology: CL:0000127
Papers: Single-cell analysis of the cellular heterogeneity and interactions in the injured mouse spinal cord. The Journal of experimental medicine 2021 (PMID 34132743) | Control of spinal motor neuron terminal differentiation through sustained Hoxc8 gene activity. eLife 2022 (PMID 35315772) | Cell type prioritization in single-cell data. Nature biotechnology 2020 (PMID 32690972) | Therapeutic and prophylactic effects of macrophage-derived small extracellular vesicles in the attenuation of inflammatory pain. Brain, behavior, and immunity 2021 (PMID 33607232) | A harmonized atlas of mouse spinal cord cell types and their spatial organization. Nature communications 2021 (PMID 34588430)
